Transcription factor: EGR4 (early growth response 4)
Species: Homo sapiens
Database: TFLink, small- and large-scale evidence

Targets (2):
TNF IL2
